Organism: Homo sapiens
Source: ChEA3 tissue library, retina
Content: genes co-expressed with the factor in samples of this tissue

Co-expressed genes (300):
NTS, HMGN1P32, SERPINI2, SSX19P, THRB, NPFFR2, GLRA4, TMEM31, RP11-156J23.1, PHOX2A, RP1-188K17.2, ACTRT2, CABP7, GNG8, RP1-73A14.2, HOXB1, NXPH4, GPR50, IGFBPL1, DUXAP11, TRPC5, RP11-290L1.6, TNXA, TRBV4-3, MRPL50P1,
SIM1, RP11-88I21.1, HMGN1P33, SERAC1, OLIG1, DUTP4, RP11-746M1.2, ELOCP20, AMBN, CHRNA5, RP11-135M8__A.1, EPHA7, RP11-640I15.2, OLIG3, POU3F4, NEUROD6, RHOXF1P2, SSTR2, HOXA1, SYT4, P2RX2, EIF2AK3, OR4G1P, SIGLEC28P, SUSD2,
OR7L1P, NTF3, CACNG6, PCDHGB6, ARSF, HOXC4, DLL3, MYCLP1, RP1-138B7.6, PPP1R17, POM121L9P, RP11-561C5.1, KHDC3L, RP11-78F17.3, HOXB8, ROBO2, ZHX1, PRKCG, CH17-8C20.5, CCDC183, KRTAP4-1, RP11-363G10.3, NPHS1, EIF3IP1, REM2,
PCDHB2, RP11-344E13.1, INSM1, CTB-113I20.1, LBX1, STRADB, GPR33, DPP10, VXN, GRK3, CHODL, BTG2, IFT57, TMEM132E, DADB-110M10.7, XXBAC-BPG32J3.19, SLC6A5, AC090774.2, TRIM62, TRBV27, RP11-83M16.3, PRDM1, ADAMTS20, SYNGR4, KIRREL2,
OTOF, RBM22P1, RCOR2, MCC, RERG, CIB4, PEG10, SOX21, PLP1, PLPPR4, TLR9, GPR15, KLF2P1, DNAJC19P4, AC254995.1, DCT, AC018641.7, GHC-602D8.2, SMIM22, NIFKP8, RPL18P11, AL121657.4, NHLH1, LHX5, CDK5R1,
SUMO1P2, PCDHB16, RP11-445O16.2, CCDC6, GUCY1A2, GFY, EVX2, PAX7, TMED10P2, CLXN, CHRNA1, GALP, DLK1, SCARB2, LYZL1, INSYN2A, SPAG1, PHF21B, SH2D3C, TP53INP1, ONECUT3, TXNP4, RP11-380I10.2, BCRP7, RSL24D1P5,
RP11-366M4.14, SEMA6B, KIF12, RP11-350D17.3, AVPR2, OR5BH1P, RP11-490D19.11, H1-0, SVBP, OR4G3P, OR7E22P, NKX6-1, RP11-83M16.4, KCNH6, SLC16A9, RND2, PFKFB4, MYCL, RP11-392A14.9, TRBV6-2, TRMT112P2, SHOX2, FOXA2, RP11-986G18.3, CASP3,
HMGN1P13, AP003385.2, LMAN1, NDUFB4P5, PCDHA6, CTD-2526A2.5, RP11-10G12.2, OLIG2, CHRNB4, ARL5B, TRAK2, DCX, CTB-52I2.3, PXT1, MARK3, HOXB9, RP11-241I20.5, INHBE, ABHD15, SLC22A23, GABBR2, KLF13, SRF, ADRA2A, CBX8,
KLHL35, FAM162A, AF196972.4, PAGR1, AMBP, SIRT1, ZNF689, CSN1S1, PRODH2, ZNF669, TCEA1P1, GPC3, GATA2, AC013262.1, RP11-1114A5.6, EGR2, ARID3B, CLDN6, HRC, LRRC10B, KLHL15, DPP3P2, SPTY2D1, GDPD1, HIC2,
ARPP19, CTD-2224J9.8, MIB1, AC062016.3, MTHFD2P5, CFAP144, SPTSSA, CACNG1, C11orf96, RAB26, SYT7, AMHR2, ABC12-47964100C23.1, ZBTB18, RTL4, TP53INP2, KCNQ5, KRT19P3, TCAF1, AL109927.1, KCNH3, YWHAZ, SYK, FATE1, FOXG1,
TAMALIN, DBH, INS-IGF2, IGFBP2, RP11-325K19.6, TLE1, UBE2V1P2, CILK1, FGF4, TBC1D26, ELAPOR2, CPXM1, PACC1, SHD, CBFA2T3, GPR6, CPA1, RIOK3, CXADRP2, RYBP, C1orf52, SARM1, KCND1, C20orf96, GPR62,
UBE2V2, FEM1AP4, XXBAC-B33L19.15, ATP4A, ZNF93, GABRQ, ZNF355P, RP11-728C8.1, SALL4P6, MTMR6, RP11-48O20.5, XKR7, EEIG2, OTP, BACE1, PAPSS1, CYP26A1, SINHCAF, TRHR, RP4-595K12.2, YPEL1, TMEM167A, CH17-140K24.5, CPT1B, RCN2

Transcription factor: DBX1 (developing brain homeobox 1)
